Relations of Homo sapiens CMTM1 in curated interaction databases, through Pathway Commons

CMTM1 interacts with BAG3 (BioGRID) [PMID 23824909]; NEK4 (IntAct/BioGRID) [PMID 25798074]; PTEN (BioGRID) [PMID 30631154].